Organism: Homo sapiens
Source: ChEA3 tissue library, brain
Content: genes co-expressed with the factor in samples of this tissue

Co-expressed genes (300):
ONECUT3, NEFM, P2RX3, STMN2, PHOX2B, INA, SLC5A7, XKR7, ONECUT1, KIF26A, NGFR, NEFL, RP11-145O15.2, TUBB3, EBF1, RBP1, CRMP1, ELAVL2, FIGNL2, LA16C-349E11.1, MNX1, GPC2, ISL1, SEMA3C, L1CAM,
GDAP1L1, EBF3, HOXD3, SLIT3, RP11-415I12.2, PCBP4, GFRA1, DCX, TBX20, TMEM132E, AFAP1, PLPPR1, NREP, HOXB5, HTR3A, ELAVL4, SMPD3, CELSR3, SACK1A, CHAT, MLLT11, GLRA2, FABP6, XPR1, PRPH,
XKR4, ISL2, DLC1, TUBB2B, NELL1, KIDINS220, MYT1, CRACD, PBX1, DRD2, SYT4, HOXB3, CACNA1H, GREB1L, MAP6, NXPH4, FNDC5, SHC2, NCAM1, MAFA, DUSP4, RXRG, SKAP2, NRG1, BACH2,
MAPK8, STMN4, NSG1, MICAL1, CELF3, REEP1, GSK3B, CD24, SCN9A, ASXL3, CHRNA3, TMSB10, RXFP3, TMEFF1, MEIS2, GAP43, CHST8, SLC44A5, WDR86, SCML4, DPYSL4, LHX3, RAB3B, SCN3A, DPYSL5,
RPRM, RBFOX2, MAB21L2, MANEAL, ACSL4, KDM6B, HOXA1, FNBP1L, THSD7A, PHF21B, AKAP6, HCN4, LHX4, GPR142, ZMIZ1, CRABP1, GMIP, GPRIN3, DPYSL3, AC009336.19, HOXA3, JPT1, EFNA2, PLPPR3, NKX6-1,
IRGQ, NEUROD4, DCC, SLIT2, GAB2, MEIS3, ROBO1, AL034550.1, ACLY, SOX14, ACVR2B, PCDHB2, SESTD1, PGM2L1, MINAR1, CHD4, SRRM4, NKX6-3, ZSWIM5, PTPRS, PLXNA4, ST6GAL1, CNST, TRIM67, NTRK1,
PKIA, ZNF804A, NRP1, EPB41, LBH, PHOX2A, FIMP1, KLF7, RAPGEF6, AL355480.3, PBX3, SYN3, TUBA1A, IGFBPL1, RUNX1T1, LRRC55, OR13H1, CEP170, TLCD3B, HOXC5, RNF152, MAP1B, ROBO2, ATCAY, TMEM169,
PIK3R3, ECEL1, PTPRH, ISLR2, GNG2, SEPTIN6, KLHL13, REM2, ZFTA, HTR7, TET3, NHLH1, PANK3, IGLON5, FGF18, LIN28B, NHLH2, DNAJB5, VSX2, VAT1, MAML3, CADM1, PLXNA1, SNX18, GPR173,
THSD7B, DBN1, MEIS1, SH3BGRL2, TAGLN3, CHRNA1, PAX2, MAPRE2, PCDHAC1, ZNF697, SBK1, GREB1, KDM5B, ELAVL3, TSHZ3, LBX1, LMBR1L, PLXNA3, PPP1R17, NKAIN1, FSCN1, MMD, CASK, SLC18A3, TMEM132A,
MIB1, HOXA5, TMTC4, GSE1, NOL4L, PCDHA2, DYNC1H1, ZC2HC1A, SMARCA4, ADGRL3, TCAF1, SST, KDM1A, POU4F1, HOXC4, RPS6KL1, GABRB3, GPR153, BASP1, ETV3L, DUSP8, FRY, AKR1C1, BAG6, CSDE1,
RNF44, ZNF608, ARID3B, MAFB, SHOX2, AC011999.1, RP11-710E1.1, DCHS1, ARHGAP36, CNR1, CAMSAP1, OR5BH1P, KCNH2, NOVA2, TUBB, TRAF4, RP1-13D10.3, PCDHGB6, HS3ST5, PLEKHA8, RTN2, NKX1-1, SLC6A5, KIF21B, MGAT5,
RP11-140C5.3, DCHS2, SCRT2, IGLV5-37, RGMB, ANKS1A, SH2D3C, HSD11B2, NIPSNAP1, ACTG1P23, RP3-403A15.5, LDB1, RBBP4P6, SARM1, HMGCR, RUSC1, ANKRD50, CCDC50, UBA1, CSNK1E, DAPK1, TSPAN13, TMEFF2, LZTS1, RP5-1052M9.1

Transcription factor: ONECUT2 (one cut homeobox 2)
